SCF ubiquitin ligase complex
Danio rerio, Gene Ontology annotations

A ubiquitin ligase complex in which a cullin from the Cul1 subfamily and a RING domain protein form the catalytic core; substrate specificity is conferred by a Skp1 adaptor and an F-box protein. SCF complexes are involved in targeting proteins for degradation by the proteasome. The best characterized complexes are those from yeast and mammals (with core subunits named Cdc53/Cul1, Rbx1/Hrt1/Roc1).

Identifier: GO:0019005
Synonyms: CDL1 complex; CRL1 complex; Cul1-RING ubiquitin ligase complex; cullin-RING ligase 1; SCF complex; Skp1/Cul1/F-box protein complex
Parent terms: is a cullin-RING ubiquitin ligase complex
Aspect: cellular component
Evidence codes: IBA biological aspect of ancestor; IEA electronic annotation; ISS sequence or structural similarity

Genes annotated directly (8):
- fbxl6 (F-box and leucine-rich repeat protein 6): part of, IEA
- fbxl5 (F-box and leucine rich repeat protein 5): part of, ISS; IBA
- ccnf (cyclin F): part of, ISS
- arih1 (ariadne ubiquitin-conjugating enzyme E2 binding protein homolog 1 (Drosophila)): colocalizes with, ISS
- fbxo48 (F-box protein 48): part of, IBA; IEA
- skp2 (S-phase kinase-associated protein 2, E3 ubiquitin protein ligase): part of, IEA
- fbxo9 (F-box protein 9): part of, ISS; IBA
- fbxl15 (F-box and leucine rich repeat protein 15): part of, ISS; IBA

Genes annotated directly: part of, IBA (21):
- fbxo44.1 (F-box protein 44, tandem duplicate 1)
- fbxl7 (F-box and leucine rich repeat protein 7)
- fbxo45 (F-box protein 45)
- fbxo25 (F-box protein 25)
- nccrp1 (P1, F-box associated domain containing)
- fbxo15 (F-box protein 15)
- fbxo22 (F-box protein 22)
- fbxo4 (F-box protein 4)
- spsb4a (splA/ryanodine receptor domain and SOCS box containing 4a)
- cks2 (CDC28 protein kinase regulatory subunit 2)
- fbxw11b (F-box and WD repeat domain containing 11b)
- cul2 (cullin 2)
- fbxl8 (F-box and leucine rich repeat protein 8)
- fbxl20 (F-box and leucine rich repeat protein 20)
- fbxl16 (F-box and leucine rich repeat protein 16)
- dmac2 (distal membrane arm assembly component 2)
- si:dkey-23n7.10 (si:dkey-23n7.10)
- fbxl3l (F-box and leucine-rich repeat protein 3, like)
- si:dkey-192l18.9 (si:dkey-192l18.9)
- cul5a (cullin 5a)
- amn1 (antagonist of mitotic exit network 1 homolog (S. cerevisiae))
